Organism: Homo sapiens
Source: Harmonizome dataset GO Biological Process Annotations 2023
Set type: biological process
Association: gene-biological process associations from curated gene annotations
Measurement: association by literature curation

Genes (10):
- AMPD2 (adenosine monophosphate deaminase 2)
- ADSS1 (adenylosuccinate synthase 1)
- SORD (sorbitol dehydrogenase)
- HPRT1 (hypoxanthine phosphoribosyltransferase 1)
- ADSS2 (adenylosuccinate synthase 2)
- NT5C1A (5'-nucleotidase, cytosolic IA)
- PNP (purine nucleoside phosphorylase)
- NT5C2 (5'-nucleotidase, cytosolic II)
- AMPD3 (adenosine monophosphate deaminase 3)
- AMPD1 (adenosine monophosphate deaminase 1)

Gene list: IMP metabolic process
The chemical reactions and pathways involving IMP, inosine monophosphate. (Gene Ontology, GO_0046040)
Link: http://amigo.geneontology.org/amigo/term/GO_0046040
